ARHGEF26 (Homo sapiens): relations recorded in curated interaction databases

ARHGEF26 interacts with AARS2 (BioGRID) [PMID 26186194]; ACSF2 (BioGRID) [PMID 33961781]; APBA1 (BioGRID) [PMID 33961781]; CASK (IntAct/BioGRID) [PMID 25852190, 32203420, 32707033]; CDC42 (BioGRID) [PMID 31871319, 32203420]; CKMT1A (BioGRID) [PMID 32203420]; CKMT1B (BioGRID) [PMID 32203420]; CPS1 (IntAct/BioGRID) [PMID 26186194, 28514442, 33961781]; CPT2 (IntAct/BioGRID) [PMID 26186194, 28514442]; DARS2 (BioGRID) [PMID 26186194]; DCAF8 (IntAct/BioGRID) [PMID 28514442, 33961781]; DEK (IntAct/BioGRID) [PMID 32203420]; DLG1 (IntAct/BioGRID) [PMID 32203420]; DLG3 (BioGRID) [PMID 33961781]; FGFR1 (IntAct/BioGRID) [PMID 35384245]; HNRNPL (BioGRID) [PMID 28611215]; KCNJ2 (IntAct) [PMID 32541000]; KRAS (BioGRID) [PMID 30639242]; LIN7B (BioGRID) [PMID 33961781]; LIN7C (IntAct/BioGRID) [PMID 26186194, 28514442, 32203420, 33961781]; LUC7L2 (IntAct/BioGRID) [PMID 32203420]; MAPK1 (IntAct/BioGRID) [PMID 32203420]; MCCC1 (BioGRID) [PMID 33961781]; MMUT (BioGRID) [PMID 26186194]; MRPS7 (BioGRID) [PMID 32203420].
ARHGEF26 interacts with MTIF2 (IntAct/BioGRID) [PMID 26186194, 28514442, 33961781]; PDPR (IntAct/BioGRID) [PMID 26186194, 28514442]; PPIB (BioGRID) [PMID 32203420]; RAB40B (BioGRID) [PMID 33999101]; RAC1 (BioGRID) [PMID 32203420]; RAF1 (IntAct) [PMID 37045861]; RBM39 (BioGRID) [PMID 32203420]; RHOA (BioGRID) [PMID 31871319]; RHOB (BioGRID) [PMID 31871319, 34079125]; ROR2 (IntAct/BioGRID) [PMID 35384245]; RSAD1 (BioGRID) [PMID 33961781]; RUVBL1 (BioGRID) [PMID 32203420]; S100A9 (BioGRID) [PMID 32203420]; SCRIB (IntAct/BioGRID) [PMID 32203420]; SIRT3 (BioGRID) [PMID 26186194]; TMLHE (BioGRID) [PMID 33961781]; TP53 (BioGRID) [PMID 32807901]; VIRMA (BioGRID) [PMID 29507755]; XRN2 (BioGRID) [PMID 32203420]; ZMYM1 (IntAct) [PMID 25852190].